Organism: Homo sapiens
Source: miEAA, NPInter precursor

microRNAs (6):
hsa-mir-6807, hsa-mir-411, hsa-mir-451a, hsa-mir-30c-1, hsa-mir-216b, hsa-mir-122

microRNA set: TRA2A
